Organism: Homo sapiens
Source: ChEA3 tissue library, hematopoietic
Content: genes co-expressed with the factor in samples of this tissue

Co-expressed genes (300):
MTND3P5, RP11-49G2.4, OR4C10P, RP11-165D20.1, BTF3L4P4, RP11-698E18.1, AKAP3, AP006288.1, NAB1, MTND1P31, RP13-577H12.3, AP000867.14, MTCO3P44, RP11-46D6.5, RP11-402P6.5, TAF1C, EPHA5, RP11-167N4.5, NEK4P2, DIS3L2, RP11-638O6.1, KRTAP5-10, MC3R, RP11-722G7.1, VN1R5,
ZNF276, AC007064.29, DUXAP11, RP11-803A13.1, AC013268.4, RP3-406C18.2, NPAP1P7, SLC25A36P1, RP11-1166P10.7, TRGJP2, MGRN1, FBRS, RP1-249C1.1, PLEKHM2, RP1-298M8.1, TRIM41, ADGRF5P2, HNF4GP1, OR52L2P, RP11-640I15.2, CEP112, RP11-318I4.2, FMNL1, AC112229.6, FTLP19,
USF2, OR5V1, RP11-536C10.12, PNPLA2, ARL5AP3, MRGPRX2, CLXN, ARL8A, CTBP2P4, RP11-136I13.1, KLF13, MID1IP1, H1-10, ANAPC2, ELF4, CARNS1, LA16C-60G3.8, FURIN, PLEKHH2, CIC, SBNO2, RP3-407E4.2, TRGJP1, SPI1, RP11-56H16.1,
GRK2, GRK6, REXO1, PBX2, MAPKAPK2, HNRNPL, ARL2BPP5, RP5-965K10.3, CBX7, CFAP107, DCAF15, FAR2P4, CLASRP, DLST, DLG2, C2CD3, FOSL2, CSNK1D, RP11-137F15.1, ATXN7L3, LRCH4, UBALD1, SUN2, MIDN, RNF166,
RAB5C, CHPF2, IGKV2-36, INPPL1, PKD1P1, ARHGAP4, RP11-958N24.1, RP1-73A14.1, MAPK8IP3, TMEM139, CCDC88B, TMEM259, CBX4, ZNF628, AC093162.5, ZBTB17, SH3BP1, ZBTB7B, JUNB, CHMP4B, SF1, AP5B1, CLCN7, EXOC3L2, ULK1,
LTB4R2, CSRNP1, MEF2D, NBEAL2, ZNF316, MBD6, ZC3H12A, LIAT1, LENG8, ABHD17A, HSF1, PPP1R15A, GMIP, ARHGEF2, HDAC10, MAP7D1, ARHGEF1, RAD54L, EFHD2, STRN4, PKN1, RP11-1212A22.1, NGB, MYO15B, RAB35,
FLNA, DENND3, RIN3, PPP1R15B, EXOSC2, KDM5C, PREX1, PPP1R9B, MCL1, CTD-2396E7.7, FZR1, PIM3, ZNF865, RTN3, BRD2, ARHGAP45, PGLYRP3, OOSP2, TRIB1, ERF, DNM2, OGFR, PER1, ATF4, ZNF512B,
ZNF598, RELT, FUT4, BRAT1, KIF21B, ARHGAP33, CSNK1G2, ATP13A4, GRINA, RGCC, IRS2, MIB2, PPP1R12C, WASH5P, HMGB3P8, MGAT4B, POLR2A, TSC22D4, NCOR2, PITPNM1, RARA, MYH9, CYTH1, NOP53, MYO9B,
DOT1L, NDOR1, KMT2D, ACAP3, JUND, TNRC18, GTPBP1, MAFK, SLC75A1, ARRB2, ZNF787, PPAN-P2RY11, DGKZ, MAN2B1, ATXN2L, SRRM2, MAFG, GAS7, RP11-357J22.1, PRR12, RBPMS2P1, RP3-364H10.1, MARK2, REXO1L8P, KRTAP13-1,
CASP8, CICP14, NPEPL1, RP11-687F6.4, CDC42EP3P1, SH3BP5L, PHF1, ZSWIM8, ZNF207, PCNX3, BCL3, RASAL3, MYO5A, ZMYM3, TRIQK, LASP1, TGOLN2, SLC6A6, TYK2, BTF3P7, ANP32CP, VIM, KIF1C, AF013593.1, HNRNPUL1,
TET3, CYBA, ZYX, CARD19, SIPA1, PRRC2A, SUMO3, PARP10, AKT1, MXD4, CADPS, ADAM8, KCNAB2, DLG4, EHD1, TUBGCP6, SBF1, ZC3H3, PFKFB3, NRROS, BTG1, LIMD2, CTNNB1, ACIN1, KLF16,
ATP6AP1, VSIR, PTGER4, ZNF219, OSBPL5, ATXN1L, RAPGEF1, PLEKHO2, THEM6, TGFB1, MYO1G, SIRPA, TRPC4AP, ISY1-RAB43, USP19, SPATA2L, RP5-966M1.6, SF3A2, LEMD2, TEPSIN, HLA-B, AC145141.1, GNA15, CRY2, CAPN15

Transcription factor: ZNF687 (zinc finger protein 687)
